Organism: Homo sapiens
Source: Alliance of Genome Resources disease annotations
Evidence codes: IAGP association of genotype and phenotype; IEA electronic annotation

Associated genes (1):
- CRYGD (crystallin gamma D): implicated, IAGP | implicated via orthology, IEA based on Crygd (Mmu)

Disease: cataract 4 multiple types
A cataract that has material basis in heterozygous mutation in the gamma-D-crystallin gene (CRYGD) on chromosome 2q33.
Identifier: DOID:0110234
Synonyms: CACA; cataract 4; cataract 4, multiple types, with or without microcornea; CCA3; congenital blue dot type cataract, 3; congenital cataract, cerulean type 3
Parent terms: is a autosomal dominant disease; is a cataract
